Organism: Homo sapiens
Source: Enrichr library DSigDB
Set type: genes related to a drug: targets, kinase assay hits, perturbation signatures and literature links
Resource: http://tanlab.ucdenver.edu/DSigDB/DSigDBv1.0/

Genes (27):
ALB, CCND1, CHUK, CYP1A2, CYP2C19, CYP2C9, CYP2D6, CYP3A4, EHMT2, ESR1, ESR2, FPR1, GSTP1, ITGA4, MCL1, NFKB1, NFKBIA, NR1I2, NR3C1, PTGS2, RELA, SELL, SLC22A12, TNF, UGT1A1,
UGT1A3, UGT1A8

Gene set: phenylbutazone CTD 00006518
